Disease: spondylometaphyseal dysplasia, 'corner fracture' type
Species: Homo sapiens
Database: GenCC gene-disease validity submissions
Identifier: MONDO:0008479

Genes (1):
- FN1 (fibronectin 1): strong (autosomal dominant, Ambry Genetics); definitive (autosomal dominant, ClinGen) PMID:29100092 PMID:30599297; strong (autosomal dominant, Labcorp Genetics (formerly Invitae)) PMID:29100092 PMID:30051459; supportive (autosomal dominant, Orphanet) PMID:29100092; 2 more
